Set: cytoskeleton
Species: Homo sapiens
Database: Harmonizome dataset GeneRIF Biological Term Annotations
Description: Any of the various filamentous elements that form the internal framework of cells, and typically remain after treatment of the cells with mild detergent to remove membrane constituents and soluble components of the cytoplasm. The term embraces intermediate filaments, microfilaments, microtubules, the microtrabecular lattice, and other structures characterized by a polymeric filamentous nature and long-range order within the cell. The various elements of the cytoskeleton not only serve in the maintenance of cellular shape but also have roles in other cellular functions, including cellular movement, cell division, endocytosis, and movement of organelles. (Gene Ontology, GO_0005856)
Set type: biological term
Association: gene-biological term associations from literature-supported statements describing functions of genes
Measurement: association by literature curation

Genes (542):
ARL6IP5, EZR, HPCA, TUBB3, APC, ITGA5, CDKN1A, PRKCQ, MISP, SSH3, MAP4, PIK3R3, DNAJA3, SMARCA4, NREP, INPP5D, SEMA6A, NOD1, GP9, WASF1, ARHGAP1, POU5F1, DIAPH1, ARF1, SAFB,
UCHL1, PGR, IFNA1, SH3PXD2B, FERMT3, GOLGA4, MYC, STIM1, TROAP, GPM6B, DPYSL2, SNAI2, NOX4, SRC, PPP1R12A, LASP1, KRT13, ACTC1, SPTB, SLC5A1, CLASP1, PDCD6IP, PTPRC, IL6, IKBKB,
CLIP1, STK11, TRPC4, WASF3, JUNB, OSBPL3, IL16, PLSCR1, CSNK2A1, NEDD4, TERT, KLC1, ETV5, AGR2, TBXA2R, HCN2, SLIT2, PRKAR1A, LCP1, SPAST, TRA, TNFSF10, YWHAE, CCR5, CDKN1C,
PPP1R18, HLA-DRA, ARHGEF25, NOSIP, P2RY12, STAT5B, TPT1, CSRP3, LPP, ORAI1, HLA-DRB1, NF1, PPP3CA, NFATC4, PPP2R2B, FES, PAK1, MYO5A, FYB1, CAV1, NDEL1, FHOD1, PACSIN2, SOCS7, CRK,
AGT, PLD2, RCN2, ABCA1, MYO18A, EGR1, DIXDC1, TES, RAC2, FMNL1, MIR378A, ACTB, SELPLG, CXCL8, CCNB1, HDAC6, SYNM, GJB6, P2RY2, HBB, MAP1B, FAS, NPHS1, PDLIM2, GULP1,
VIL1, MYO3A, PTP4A3, MTA1, MYH9, WTIP, ABL2, DST, YAP1, BAIAP2L1, PLD1, AHNAK, CCR6, KSR2, LRRK2, ROR1, HDAC8, CYTH2, NUAK1, MAPK7, DUOXA1, ELMOD3, CCNA1, ELP1, RS1,
FGD4, SDC4, HOOK1, VSNL1, DSP, GJA1, RPSA, NOS1, NES, CYTH1, CD4, SOCS3, CHUK, MIR181B1, SELP, GPLD1, MYL1, TRAF6, TPM1, ARPC5, BAG3, PPL, SOD1, WASL, ATF3,
RHAG, PIP5K1B, ID1, GP1BA, MED28, GRIN2B, ADD1, NOS2, MAGED1, RHOB, CLEC9A, ADORA2A, TGFBR3, DOCK1, PKD2, MMP1, LUM, SMARCB1, CD36, CDH5, CCT6B, F2R, CUL3, AJUBA, ITGA4,
NF2, RELA, SYNPO, IL1B, RAP2C, CDH16, EHBP1, PLAU, CTNNA1, HSPB2, KRT18, MIR181A1, CBL, ESR1, RAPGEF4, TXLNA, TRIM72, NOD2, ACTA1, RAPGEF2, LRFN4, HSPG2, PPM1F, PSENEN, ACTN4,
MAPK14, BBS4, ROCK1, LATS1, GRB7, USP6NL, GZMM, MAP1S, RAB27A, DYRK1A, PIK3CB, GDAP1, CAV2, CCL20, IL7, ADAM12, TP53, PI4K2A, PECAM1, SNRPE, TLN1, NTF3, MINK1, EGF, ICAM1,
CASP9, CCDC88A, KCNQ1, NDN, GRAP2, ITPRID2, HSPB1, TPM4, CALD1, BCAR3, BLMH, TNIK, TIMP2, ARF6, ARL13B, HCLS1, ARHGEF12, FERMT1, SLC7A6, MACF1, DBNL, MIR200C, FLNA, SNCA, ITGA2B,
LIN7B, NCOA3, ANKRD1, PKD1, SLPI, CEACAM1, ATP2B4, RND3, SRPX, SLC4A1, TIAM1, CD82, SYK, BMP2, WAS, GBP1, NUP160, RAB5A, RDX, TF, AMOTL1, VEGFA, ACTN1, NEWENTRY, KRT8,
PRKCD, SSH1, ELMO1, TLR4, CDK1, IGSF8, EIF5A2, MIR181C, TJP2, KIR2DL1, ARRB2, AMOT, SRGAP3, PHPT1, SSH2, CFTR, AKAP12, PXN, TUBB1, PKD2L1, CD2AP, CXCR4, TOR1A, PLEK2, PRKD1,
CD44, BSG, NCK1, RHOBTB2, NUPR1, DEFB4A, RAP1A, NFKB1, ITGAL, CD47, UBE2Q2, PLEKHA1, CGN, CCR1, MYO9A, CTTN, ARHGEF11, CD9, CTNNB1, FNBP1, CASR, KCNE1, MAPT, PLEKHO1, PLCE1,
SMG9, F11R, KIF21A, RAP1B, CORO7, CD99, PREP, GZMB, DLC1, TYMP, CDC42BPA, LCP2, MARCKS, SDK1, ANGPT1, MKKS, LCK, ROCK2, GCH1, CYBB, CRYAB, S100A7, ARHGEF7, PLEC, AKT1,
PLEKHA2, NTRK3, SLC6A3, PRKCA, NCF4, MAGI1, GRM5, VCL, NDE1, EGFR, TXNDC9, ITGB2, GSK3B, CXCL12, CHRM3, ERBB2, THAP1, NEDD9, CSF1R, ITGA2, PTPA, RAPGEF3, KCNMA1, IQGAP1, PHF8,
ITGB4, ITK, GPHN, RAPGEF1, PLAUR, HEPACAM, ARHGAP35, SERPINE1, NEDD8, DMD, ITGB1, TGFB1, YWHAQ, RAF1, CCN2, WASF2, SLC2A4, CORO1A, ALDOA, NUP107, DYT7, SLC2A2, BIRC2, F2RL3, MYRIP,
RIGI, SYNE1, FSCN1, P2RX7, MSN, TBCB, PIK3CG, PRKCZ, RAN, CLCN2, WNT5A, TTLL12, YWHAZ, AFDN, ABCB1, DTNA, AKAP9, DISC1, VASP, CLN3, ITGB3, CAMK2A, RHOF, PRKACA, NCKIPSD,
S100A4, BCAM, DYRK3, MAP3K12, APP, VIM, RASSF7, P2RX1, EEF1A1, HAX1, LSP1, RHOA, SACK1H, RAC1, ITGA6, MIR10B, MAPK1, NHERF1, KRT14, PRKCE, RASSF5, ADIPOQ, STAT3, LIMK1, ANG,
DMPK, ANTXR1, ILK, CCL2, CADM1, SOX18, IL7R, MIR181D, ATXN3, LYN, IFNG, IFT54, AQP2, BAIAP2, NPHS2, MAPK3, SMAD3, PDLIM4, SPARC, PARD6A, PIK3CA, JMY, TRPC1, ABL1, EIF3G,
CLASP2, CAPG, CAP1, SH2D2A, PTGFRN, NOX1, LIMK2, CCR9, DBN1, CNN3, RAP2A, CFL1, PRKCB, TP63, LGALS3, GNAI1, SH3KBP1, CDC42, AGER, DNM1, SPTAN1, LMNA, PFDN1, LAMTOR3, CASP3,
GSN, CLIC5, EDN1, AURKB, RICTOR, PTK2, DLG5, ADM2, CR2, PELO, BLOC1S1, CDH1, SMAD2, MCF2, TNF, NOS3, THBS1
